# ZNF160 (zinc finger protein 160)

Organism: Homo sapiens
Source: ChEA3, ARCHS4 co-expression library
Content: the 300 genes whose expression follows the factor's most closely across public RNA-seq samples

Co-expressed genes (300):
TMEM183A, BFAR, JKAMP, HMGB3P15, SUCLG1, RPSA2, DET1, MARVELD2, RPL35AP15, INTS7, PTCHD1, MBD5, PPIC, RPS17P1, RPL35AP33, TRIM66, RPL3P13, KRT18P59, WSB1, ZNF292, EIF5A, RPL21P119, RBM22P12, TMEM266, SZRD1,
U2AF2, RAB1B, MDM4, GLB1L3, LRRC59, HTN1, IRAK1, HNRNPA1P67, TXNL4A, UQCRHL, TIGD1, HDGF, ZNF431, INTU, NELFB, ARF3, SSBP2, ADRM1, TCF23, ZDHHC14, PRPF19, PTPA, TRAF7, ARHGDIA, MRPL12,
CTF1, THAP12P9, PPP1R14B, TBCAP1, R3HDM2P2, CLUH, NACC1, TAGAP, ERP29, PROSER3, RPL5P33, ZNF587, HNRNPAB, CAPNS1, ZNF684, MGAT4B, SFT2D1, SOX11, PAAF1, RPL10AP3, ATAD3A, ZNF598, EIF4G1, MRPS17P1, HMGB3P11,
CCDC122, CENPB, SPATA6L, SLC4A2, PHB1, PES1, ZBTB8B, BCAS4, ZNF774, PAICSP4, YKT6, UBE2M, PA2G4, SNRPB, SLC26A8, CTDNEP1, NFIB, GANAB, RBM22, GNB2, PRELID1, LRIG2, SRM, RPL21P126, ZNF320,
WBP11P1, MORN3, AKT1S1, CATSPERG, NPHP3, WDR1, ABCA9, SLC25A10, SLC27A4, ZNF891, GADL1, TUT4, PNLIPP1, ACBD6, ZNF793, TUBA1A, NCLN, ZBTB37, RPAP2, WDR5, FRK, RPS6KA4, TTC3, HNRNPA1P25, ZNF562,
P4HB, N4BP2L2, RAB5C, AP2S1, TUFM, CHMP4B, CA5A, UPF1, MTND4P30, FAM124A, ZNF713, FER1L5, CLPTM1L, LMNB2, AP2M1, OLA1P3, EIF3B, DUS1L, E2F1, RGPD5, VARS1, TRMT9B, PFN1, FSIP2, STUB1,
ZNF785, IPO4, TFDP1, KLF16, ZNF506, ATP9B, CFAP69, DAZAP1, AHCY, DRAXIN, RER1, FAM221A, NFIA, CCDC86, GIPC1, TPT1P6, TMEM17, BAZ2B, FAM120A, IFRD2, NKTR, ZNF677, DVL1, NOMO2, AKAP9,
TTLL12, RPL5P27, AGO3, RRN3P1, PCDHA4, FAM227A, PPIF, ZNF665, CEP162, ZNF738, PDK1, TKT, EFCAB6, ZNF264, UBE2S, TBC1D32, RPS15AP12, RPSAP1, AKR1B15, NME2, OAZ1, ANKRD44, PPP6R1, MAZ, FAM228B,
RPL8, MTND4P3, GNB1, SDF4, ZNF451, RPL29, RNFT2, APH1A, INTS1, PRKCSH, NPAP1, CA5B, ADAM32, LHFPL5, ATXN7L3, IGFL4, BOP1, CFL1, FBXL2, ACTN4, SPEF2, ESRRA, ZNF626, MCF2L2, C1QBP,
ZNF286B, SCRIB, CERS2, ABHD1, DDX54, SSRP1, BAG6, ZFP14, BSG, TPD52L2, TEX9, ZKSCAN1, PSMD3, CCDC90B, ACOT11, HNRNPL, TK1, OIT3, TMEM212, SLFN12L, HCAR1, ZNF621, ZNF674, ARRDC3, ZNF141,
SLC52A2, EFCAB12, GABPB2, ADAM15, ZNF37BP, MARCHF6, LMAN2, HNRNPUL1, RPL3P1, MRPL37, WTIP, PTGES2, NOP9, BTF3, GRINA, SYNE2, ZNF426, CLPTM1, MOGS, OR4A14P, CORO1B, FKBP1A, MEIOC, ASB3, TUBB4B,
PCNX3, AURKAIP1, ATP6V0A2, ASPA, GJC1, XPNPEP3, FLII, ZNF701, RHOC, ZBTB25, PPIAP31, RCC1, TMEM105, ZSCAN30, PPP5D1P, PRRC2A, SEC61A1, CFAP92, HELB, GATAD1, GTF2IRD2, LAMP1, ZNF716, WDPCP, ADAMTSL3
